Organism: Danio rerio
Source: Gene Ontology annotations
Aspect: biological process
Evidence codes: IDA direct assay; IMP mutant phenotype

Genes annotated directly (2):
- hamp (hepcidin antimicrobial peptide): acts upstream of or within, IDA PMID:28655927
- spi1b (Spi-1 proto-oncogene b): acts upstream of or within, IMP PMID:27833150

GO term: antibacterial innate immune response
An defense response against a bacteria mediated through an innate immune response. An innate immune response is mediated by germline encoded components that directly recognize components of potential pathogens.
Identifier: GO:0140367
Parent terms: is a defense response to bacterium; is a innate immune response
